Organism: Homo sapiens
Source: DisGeNET, all sources
Class: Neoplastic Process

Score below 0.1, mostly text-mined (9):
CD151, DKC1, GSTP1, MEN1, MGMT, PTEN, RET, TSPAN4, CFAP276

Disease: Childhood Anaplastic Ependymoma
UMLS: C4086151
